Organism: Homo sapiens
Source: Gene Ontology annotations
Aspect: cellular component
Evidence codes: IEA electronic annotation

Genes annotated directly: is active in, IEA (7):
- PPP1R9B (protein phosphatase 1 regulatory subunit 9B)
- C1QC (complement C1q C chain)
- C1QA (complement C1q A chain)
- CTNNA2 (catenin alpha 2)
- CRKL (CRK like proto-oncogene, adaptor protein)
- VWC2 (von Willebrand factor C domain containing 2)
- FARP1 (FERM, ARH/RhoGEF and pleckstrin domain protein 1)

Further genes annotated to more specific terms (3):
- FGF22 (fibroblast growth factor 22)
- RNF10 (ring finger protein 10)
- CNKSR2 (connector enhancer of kinase suppressor of Ras 2)

GO term: extrinsic component of postsynaptic membrane
The component of the postsynaptic membrane consisting of gene products and protein complexes that are loosely bound to one of its surfaces, but not integrated into the hydrophobic region.
Identifier: GO:0098890
Parent terms: is a extrinsic component of synaptic membrane; part of postsynaptic membrane
Child terms with annotated genes: extrinsic component of postsynaptic specialization membrane (3)
